metallocarboxypeptidase activity
Candida tropicalis MYA-3404, Gene Ontology annotations

Catalysis of the hydrolysis of a single C-terminal amino acid residue from a polypeptide chain by a mechanism in which water acts as a nucleophile, one or two metal ions hold the water molecule in place, and charged amino acid side chains are ligands for the metal ions.

Identifier: GO:0004181
Parent terms: is a carboxypeptidase activity; is a metalloexopeptidase activity
Aspect: molecular function
Evidence codes: IEA electronic annotation

Genes annotated directly (3):
- ECM14 (putative metallocarboxypeptidase): enables, IEA
- CTRG_00280 (M20 family metallopeptidase): enables, IEA
- CTRG_00287 (M20 family metallopeptidase): enables, IEA
